# Advanced bone age

Organism: Homo sapiens
Source: DisGeNET, all sources
Class: Finding

Score 0.3 or more (1):
SUZ12

Score 0.1 to 0.3 (63):
- ACAN (aggrecan)
- ARCN1 (archain 1 coat protein complex I subunit delta)
- CAV1 (caveolin 1)
- CDKN1C (cyclin dependent kinase inhibitor 1C)
- CYP11B1 (cytochrome P450 family 11 subfamily B member 1)
- CYP19A1 (cytochrome P450 family 19 subfamily A member 1)
- DDOST (dolichyl-diphosphooligosaccharide--protein glycosyltransferase non-catalytic subunit)
- EZH2 (enhancer of zeste 2 polycomb repressive complex 2 subunit)
- GPC4 (glypican 4)
- FLNA (filamin A)
- FOS (Fos proto-oncogene, AP-1 transcription factor subunit)
- GPC3 (glypican 3)
- GLI3 (GLI family zinc finger 3)
- GPX4 (glutathione peroxidase 4)
- H1-4 (H1.4 linker histone, cluster member)
- HSD3B2 (hydroxy-delta-5-steroid dehydrogenase, 3 beta- and steroid delta-isomerase 2)
- IGF2 (insulin like growth factor 2)
- INPPL1 (inositol polyphosphate phosphatase like 1)
- INSR (insulin receptor)
- KCNJ8 (potassium inwardly rectifying channel subfamily J member 8)
- KCNQ1 (potassium voltage-gated channel subfamily Q member 1)
- LEP (leptin)
- LEPR (leptin receptor)
- LHCGR (luteinizing hormone/choriogonadotropin receptor)
- MC2R (melanocortin 2 receptor)
- KMT2A (lysine methyltransferase 2A)
- NFIX (nuclear factor I X)
- PDE4D (phosphodiesterase 4D)
- POR (cytochrome p450 oxidoreductase)
- PPARG (peroxisome proliferator activated receptor gamma)
- PRKAR1A (protein kinase cAMP-dependent type I regulatory subunit alpha)
- PTCH1 (patched 1)
- PTH1R (parathyroid hormone 1 receptor)
- RMRP (RNA component of mitochondrial RNA processing endoribonuclease)
- SMARCA2 (SWI/SNF related BAF chromatin remodeling complex subunit ATPase 2)
- MAP3K7 (mitogen-activated protein kinase kinase kinase 7)
- TSHR (thyroid stimulating hormone receptor)
- MKRN3 (makorin ring finger protein 3)
- ALMS1 (ALMS1 centrosome and basal body associated protein)
- SMC1A (structural maintenance of chromosomes 1A)
- EED (embryonic ectoderm development)
- CHST3 (carbohydrate sulfotransferase 3)
- ABCC9 (ATP binding cassette subfamily C member 9)
- APC2 (APC regulator of Wnt signaling pathway 2)
- AGPAT2 (1-acylglycerol-3-phosphate O-acyltransferase 2)
- KCNQ1OT1 (KCNQ1 opposite strand/antisense transcript 1)
- B4GALT7 (beta-1,4-galactosyltransferase 7)
- SLC35D1 (solute carrier family 35 member D1)
- B3GAT3 (beta-1,3-glucuronyltransferase 3)
- BSCL2 (BSCL2 lipid droplet biogenesis associated, seipin)
- SETD2 (SET domain containing 2, histone lysine methyltransferase)
- ASXL2 (ASXL transcriptional regulator 2)
- XYLT1 (xylosyltransferase 1)
- NSD1 (nuclear receptor binding SET domain protein 1)
- EHMT1 (euchromatic histone lysine methyltransferase 1)
- GPR101 (G protein-coupled receptor 101)
- SLC10A7 (solute carrier family 10 member 7)
- RNF135 (ring finger protein 135)
- SHANK3 (SH3 and multiple ankyrin repeat domains 3)
- CANT1 (calcium activated nucleotidase 1)
- H19 (H19 imprinted maternally expressed transcript)
- CAVIN1 (caveolae associated protein 1)
- H19-ICR

UMLS: C0545053
